APH1B (Homo sapiens): relations recorded in curated interaction databases

APH1B interacts with APP (IntAct) [PMID 32814053]; BDNF (IntAct) [PMID 32814053]; FXYD6 (BioGRID) [PMID 32296183]; HNRNPL (BioGRID) [PMID 28611215]; NCSTN (BioGRID/HPRD) [PMID 12297508, 15474363]; PSEN1 (BioGRID/HPRD) [PMID 12471034, 15474363]; PSEN2 (BioGRID/HPRD) [PMID 12297508, 15474363]; PSENEN (BioGRID) [PMID 15474363]; TM4SF4 (IntAct/BioGRID) [PMID 32296183]; TRARG1 (BioGRID) [PMID 32296183]; VSTM1 (IntAct/BioGRID) [PMID 32296183].
APH1B is in a complex with NCSTN (IntAct/CORUM) [PMID 10206645, 14681455, 15274632, 15286082, 26280335]; PSEN1 (CORUM) [PMID 15286082]; PSEN2 (CORUM) [PMID 15286082]; PSENEN (IntAct/CORUM) [PMID 10206645, 14681455, 15274632, 15286082, 26280335].